Gene set: GOBP_POSITIVE_REGULATION_OF_CELL_CELL_ADHESION_MEDIATED_BY_INTEGRIN
Species: Mus musculus
Database: MSigDB 2026.2.Mm, GO biological process
Description: positive regulation of cell-cell adhesion mediated by integrin
Exact source: GO:0033634

Members (8):
- Cd24a (CD24a antigen)
- Podxl (podocalyxin-like)
- Cd3e (CD3 antigen, epsilon polypeptide)
- Piezo1 (piezo-type mechanosensitive ion channel component 1)
- Skap1 (src family associated phosphoprotein 1)
- Ccl5 (C-C motif chemokine ligand 5)
- Ptk2 (PTK2 protein tyrosine kinase 2)
- Cxcl13 (C-X-C motif chemokine ligand 13)
